Organism: Rattus norvegicus
Source: Rat Genome Database, Mammalian Phenotype annotations

Genes whose perturbation gives this phenotype (1):
- Kcnj1 (potassium inwardly-rectifying channel, subfamily J, member 1): PMID:23753405

Phenotype: increased hematocrit
greater than average percentage of a volume of a blood sample occupied by red blood cells
Identifier: MP:0002608
Synonyms: increased haematocrit
Parent terms: is a abnormal hematocrit
